ANKMY1 (Homo sapiens): relations recorded in curated interaction databases

ANKMY1 interacts with HNRNPL (BioGRID) [PMID 28611215]; RBPMS (BioGRID) [PMID 26871637].